# transmembrane receptor protein tyrosine kinase activity (GO:0004714)

Organism: Homo sapiens
Source: miEAA, GO Annotations indirect mature

microRNAs (485):
hsa-let-7a-5p, hsa-let-7b-5p, hsa-let-7f-5p, hsa-let-7g-5p, hsa-miR-1-3p, hsa-miR-1-5p, hsa-miR-100-5p, hsa-miR-105-5p, hsa-miR-10a-5p, hsa-miR-10b-5p, hsa-miR-1182, hsa-miR-1183, hsa-miR-1185-5p, hsa-miR-1197, hsa-miR-122-5p, hsa-miR-1227-5p, hsa-miR-1228-3p, hsa-miR-1233-5p, hsa-miR-1236-3p, hsa-miR-1238-3p, hsa-miR-124-3p, hsa-miR-1251-5p, hsa-miR-1255a, hsa-miR-1255b-5p, hsa-miR-125a-5p,
hsa-miR-125b-5p, hsa-miR-126-3p, hsa-miR-1260b, hsa-miR-1262, hsa-miR-1273h-5p, hsa-miR-1277-5p, hsa-miR-128-1-5p, hsa-miR-128-2-5p, hsa-miR-128-3p, hsa-miR-1286, hsa-miR-1288-5p, hsa-miR-129-1-3p, hsa-miR-129-2-3p, hsa-miR-129-5p, hsa-miR-1296-5p, hsa-miR-130a-3p, hsa-miR-130b-3p, hsa-miR-132-3p, hsa-miR-1321, hsa-miR-133a-3p, hsa-miR-133a-5p, hsa-miR-133b, hsa-miR-134-5p, hsa-miR-135a-5p, hsa-miR-137-3p,
hsa-miR-139-3p, hsa-miR-140-5p, hsa-miR-141-3p, hsa-miR-143-3p, hsa-miR-145-5p, hsa-miR-146a-3p, hsa-miR-146a-5p, hsa-miR-146b-5p, hsa-miR-149-3p, hsa-miR-149-5p, hsa-miR-150-5p, hsa-miR-151a-3p, hsa-miR-155-3p, hsa-miR-155-5p, hsa-miR-15a-5p, hsa-miR-15b-5p, hsa-miR-16-1-3p, hsa-miR-16-5p, hsa-miR-17-3p, hsa-miR-181a-5p, hsa-miR-181c-5p, hsa-miR-1827, hsa-miR-185-5p, hsa-miR-186-5p, hsa-miR-190a-3p,
hsa-miR-1910-3p, hsa-miR-192-3p, hsa-miR-192-5p, hsa-miR-193a-3p, hsa-miR-193a-5p, hsa-miR-193b-3p, hsa-miR-195-5p, hsa-miR-197-3p, hsa-miR-198, hsa-miR-199a-3p, hsa-miR-199a-5p, hsa-miR-199b-5p, hsa-miR-19a-3p, hsa-miR-19b-1-5p, hsa-miR-19b-3p, hsa-miR-200a-3p, hsa-miR-200b-3p, hsa-miR-200c-3p, hsa-miR-203b-3p, hsa-miR-205-5p, hsa-miR-2053, hsa-miR-208a-5p, hsa-miR-208b-5p, hsa-miR-20a-5p, hsa-miR-20b-5p,
hsa-miR-21-5p, hsa-miR-211-3p, hsa-miR-2116-5p, hsa-miR-215-5p, hsa-miR-218-5p, hsa-miR-219a-5p, hsa-miR-22-3p, hsa-miR-22-5p, hsa-miR-221-3p, hsa-miR-222-3p, hsa-miR-223-5p, hsa-miR-2276-3p, hsa-miR-2277-3p, hsa-miR-2392, hsa-miR-23a-5p, hsa-miR-23b-5p, hsa-miR-2467-3p, hsa-miR-25-3p, hsa-miR-25-5p, hsa-miR-26b-5p, hsa-miR-27a-3p, hsa-miR-27a-5p, hsa-miR-27b-3p, hsa-miR-2861, hsa-miR-296-5p,
hsa-miR-297, hsa-miR-298, hsa-miR-29a-3p, hsa-miR-29b-3p, hsa-miR-300, hsa-miR-301a-5p, hsa-miR-301b-3p, hsa-miR-301b-5p, hsa-miR-302a-3p, hsa-miR-302a-5p, hsa-miR-302b-3p, hsa-miR-302b-5p, hsa-miR-302c-3p, hsa-miR-302c-5p, hsa-miR-302d-3p, hsa-miR-302d-5p, hsa-miR-302e, hsa-miR-3065-3p, hsa-miR-30a-5p, hsa-miR-30b-3p, hsa-miR-30c-1-3p, hsa-miR-30c-2-3p, hsa-miR-31-5p, hsa-miR-3116, hsa-miR-3119,
hsa-miR-3122, hsa-miR-3125, hsa-miR-3127-3p, hsa-miR-3127-5p, hsa-miR-3133, hsa-miR-3136-5p, hsa-miR-3140-3p, hsa-miR-3148, hsa-miR-3152-3p, hsa-miR-3153, hsa-miR-3163, hsa-miR-3176, hsa-miR-3187-3p, hsa-miR-3190-5p, hsa-miR-3197, hsa-miR-323a-5p, hsa-miR-323b-5p, hsa-miR-326, hsa-miR-328-5p, hsa-miR-329-5p, hsa-miR-330-3p, hsa-miR-331-3p, hsa-miR-335-5p, hsa-miR-339-5p, hsa-miR-33a-5p,
hsa-miR-33b-3p, hsa-miR-345-5p, hsa-miR-34a-5p, hsa-miR-34c-5p, hsa-miR-3605-5p, hsa-miR-3612, hsa-miR-3622b-5p, hsa-miR-3660, hsa-miR-3662, hsa-miR-3663-3p, hsa-miR-3663-5p, hsa-miR-3667-3p, hsa-miR-3675-5p, hsa-miR-3679-5p, hsa-miR-3689a-3p, hsa-miR-3689b-3p, hsa-miR-3689c, hsa-miR-3689d, hsa-miR-371a-3p, hsa-miR-371b-3p, hsa-miR-372-3p, hsa-miR-373-3p, hsa-miR-375-3p, hsa-miR-377-5p, hsa-miR-384,
hsa-miR-3913-5p, hsa-miR-3916, hsa-miR-3921, hsa-miR-3922-3p, hsa-miR-3924, hsa-miR-3928-3p, hsa-miR-3929, hsa-miR-410-3p, hsa-miR-4253, hsa-miR-4257, hsa-miR-4264, hsa-miR-4270, hsa-miR-4273, hsa-miR-4305, hsa-miR-4315, hsa-miR-4326, hsa-miR-4421, hsa-miR-4427, hsa-miR-4433a-3p, hsa-miR-4435, hsa-miR-4436a, hsa-miR-4439, hsa-miR-4441, hsa-miR-4453, hsa-miR-4455,
hsa-miR-4464, hsa-miR-4473, hsa-miR-4474-5p, hsa-miR-4478, hsa-miR-4490, hsa-miR-4504, hsa-miR-4506, hsa-miR-4509, hsa-miR-450a-1-3p, hsa-miR-4510, hsa-miR-4513, hsa-miR-451a, hsa-miR-4524b-3p, hsa-miR-4526, hsa-miR-4529-5p, hsa-miR-4537, hsa-miR-4538, hsa-miR-454-5p, hsa-miR-455-3p, hsa-miR-4635, hsa-miR-4637, hsa-miR-4645-5p, hsa-miR-4649-3p, hsa-miR-4650-5p, hsa-miR-4653-5p,
hsa-miR-4668-5p, hsa-miR-4671-3p, hsa-miR-4673, hsa-miR-4677-5p, hsa-miR-4680-3p, hsa-miR-4683, hsa-miR-4684-5p, hsa-miR-4687-5p, hsa-miR-4691-5p, hsa-miR-4695-5p, hsa-miR-4701-3p, hsa-miR-4701-5p, hsa-miR-4704-3p, hsa-miR-4712-3p, hsa-miR-4716-5p, hsa-miR-4719, hsa-miR-4722-5p, hsa-miR-4728-5p, hsa-miR-4732-3p, hsa-miR-4739, hsa-miR-4744, hsa-miR-4748, hsa-miR-4755-3p, hsa-miR-4756-5p, hsa-miR-4772-3p,
hsa-miR-4774-5p, hsa-miR-4776-3p, hsa-miR-4781-3p, hsa-miR-4786-5p, hsa-miR-4789-3p, hsa-miR-4790-3p, hsa-miR-4790-5p, hsa-miR-4797-3p, hsa-miR-4799-5p, hsa-miR-483-5p, hsa-miR-485-3p, hsa-miR-485-5p, hsa-miR-486-3p, hsa-miR-491-5p, hsa-miR-498-5p, hsa-miR-5000-3p, hsa-miR-5011-5p, hsa-miR-506-5p, hsa-miR-5089-5p, hsa-miR-509-3p, hsa-miR-511-3p, hsa-miR-515-3p, hsa-miR-515-5p, hsa-miR-517-5p, hsa-miR-5187-3p,
hsa-miR-5187-5p, hsa-miR-5189-3p, hsa-miR-518a-3p, hsa-miR-518b, hsa-miR-518c-3p, hsa-miR-518d-3p, hsa-miR-518e-3p, hsa-miR-518f-3p, hsa-miR-519a-3p, hsa-miR-519b-3p, hsa-miR-519c-3p, hsa-miR-519d-5p, hsa-miR-519e-3p, hsa-miR-519e-5p, hsa-miR-520a-3p, hsa-miR-520b-3p, hsa-miR-520c-3p, hsa-miR-520d-3p, hsa-miR-520d-5p, hsa-miR-520e-3p, hsa-miR-520f-5p, hsa-miR-524-5p, hsa-miR-541-3p, hsa-miR-542-3p, hsa-miR-542-5p,
hsa-miR-544a, hsa-miR-548a-3p, hsa-miR-548aa, hsa-miR-548ae-3p, hsa-miR-548ah-3p, hsa-miR-548aj-3p, hsa-miR-548am-3p, hsa-miR-548ap-3p, hsa-miR-548aq-3p, hsa-miR-548ar-3p, hsa-miR-548as-3p, hsa-miR-548at-3p, hsa-miR-548ay-3p, hsa-miR-548az-3p, hsa-miR-548c-3p, hsa-miR-548d-3p, hsa-miR-548e-3p, hsa-miR-548f-3p, hsa-miR-548g-3p, hsa-miR-548j-3p, hsa-miR-548s, hsa-miR-548t-3p, hsa-miR-548x-3p, hsa-miR-549a-3p, hsa-miR-552-3p,
hsa-miR-5580-5p, hsa-miR-5582-3p, hsa-miR-5584-5p, hsa-miR-559, hsa-miR-567, hsa-miR-5684, hsa-miR-569, hsa-miR-5695, hsa-miR-5699-3p, hsa-miR-574-3p, hsa-miR-580-5p, hsa-miR-582-5p, hsa-miR-588, hsa-miR-593-3p, hsa-miR-605-3p, hsa-miR-6072, hsa-miR-6086, hsa-miR-6127, hsa-miR-6129, hsa-miR-6130, hsa-miR-6131, hsa-miR-6133, hsa-miR-615-3p, hsa-miR-617, hsa-miR-618,
hsa-miR-619-5p, hsa-miR-624-3p, hsa-miR-625-5p, hsa-miR-628-5p, hsa-miR-630, hsa-miR-633, hsa-miR-645, hsa-miR-6499-3p, hsa-miR-650, hsa-miR-6501-3p, hsa-miR-6502-3p, hsa-miR-6506-5p, hsa-miR-6511a-5p, hsa-miR-6513-5p, hsa-miR-6516-5p, hsa-miR-656-3p, hsa-miR-658, hsa-miR-665, hsa-miR-670-3p, hsa-miR-6721-5p, hsa-miR-6730-3p, hsa-miR-6732-3p, hsa-miR-6733-5p, hsa-miR-6734-3p, hsa-miR-6736-5p,
hsa-miR-6739-3p, hsa-miR-6739-5p, hsa-miR-6746-5p, hsa-miR-6748-3p, hsa-miR-6749-3p, hsa-miR-6754-5p, hsa-miR-6756-3p, hsa-miR-6757-5p, hsa-miR-6759-3p, hsa-miR-6761-5p, hsa-miR-6762-5p, hsa-miR-6765-5p, hsa-miR-6778-5p, hsa-miR-6779-3p, hsa-miR-6779-5p, hsa-miR-6780a-3p, hsa-miR-6780a-5p, hsa-miR-6785-5p, hsa-miR-6788-5p, hsa-miR-6792-3p, hsa-miR-6795-5p, hsa-miR-6799-5p, hsa-miR-6807-5p, hsa-miR-6817-3p, hsa-miR-6818-3p,
hsa-miR-6826-3p, hsa-miR-6840-3p, hsa-miR-6844, hsa-miR-6845-3p, hsa-miR-6845-5p, hsa-miR-6847-5p, hsa-miR-6851-5p, hsa-miR-6855-3p, hsa-miR-6857-3p, hsa-miR-6859-5p, hsa-miR-6862-5p, hsa-miR-6868-3p, hsa-miR-6871-3p, hsa-miR-6872-3p, hsa-miR-6873-3p, hsa-miR-6873-5p, hsa-miR-6877-5p, hsa-miR-6881-3p, hsa-miR-6883-3p, hsa-miR-6883-5p, hsa-miR-6884-5p, hsa-miR-6885-3p, hsa-miR-6885-5p, hsa-miR-6887-5p, hsa-miR-6888-5p,
hsa-miR-6891-3p, hsa-miR-6895-3p, hsa-miR-7-1-3p, hsa-miR-7-5p, hsa-miR-7106-5p, hsa-miR-7109-5p, hsa-miR-7110-3p, hsa-miR-7111-3p, hsa-miR-7112-5p, hsa-miR-7156-5p, hsa-miR-7158-3p, hsa-miR-7160-5p, hsa-miR-765, hsa-miR-7705, hsa-miR-7845-5p, hsa-miR-7853-5p, hsa-miR-7976, hsa-miR-8063, hsa-miR-8066, hsa-miR-8075, hsa-miR-8485, hsa-miR-873-5p, hsa-miR-875-5p, hsa-miR-876-3p, hsa-miR-877-3p,
hsa-miR-887-5p, hsa-miR-888-3p, hsa-miR-892c-5p, hsa-miR-9-5p, hsa-miR-93-3p, hsa-miR-935, hsa-miR-940, hsa-miR-943, hsa-miR-96-5p, hsa-miR-98-5p
